high-density lipoprotein particle receptor activity (GO:0070506)
Homo sapiens, miEAA, GO Annotations indirect mature

microRNAs (42):
- hsa-miR-615-3p
- hsa-miR-106a-3p
- hsa-miR-7977
- hsa-miR-4726-3p
- hsa-miR-877-3p
- hsa-miR-324-5p
- hsa-miR-548j-3p
- hsa-miR-548a-3p
- hsa-miR-6840-3p
- hsa-miR-548f-3p
- hsa-miR-185-5p
- hsa-miR-1915-3p
- hsa-miR-5091
- hsa-miR-4732-5p
- hsa-miR-223-3p
- hsa-miR-3610
- hsa-miR-5739
- hsa-miR-96-5p
- hsa-miR-4478
- hsa-miR-548x-3p
- hsa-miR-548e-3p
- hsa-miR-6764-5p
- hsa-miR-548ah-3p
- hsa-miR-6832-5p
- hsa-miR-450b-5p
- hsa-miR-3121-5p
- hsa-miR-548am-3p
- hsa-miR-548ae-3p
- hsa-miR-548aj-3p
- hsa-miR-483-5p
- hsa-miR-548az-3p
- hsa-miR-3929
- hsa-miR-4307
- hsa-miR-548ar-3p
- hsa-miR-335-5p
- hsa-miR-548aq-3p
- hsa-miR-92a-3p
- hsa-miR-4330
- hsa-miR-501-5p
- hsa-miR-1304-3p
- hsa-miR-3674
- hsa-miR-1303
